TG(18:1(11Z)/22:6(4Z,7Z,10Z,13Z,16Z,19Z)/18:4(6Z,9Z,12Z,15Z))
Homo sapiens, Harmonizome dataset HMDB Metabolites of Enzymes

Link: http://www.hmdb.ca/metabolites/HMDB49675
Set type: metabolite
Association: protein-metabolite associations by manual literature curation
Measurement: association by literature curation

Genes (34):
PNPLA3, CETP, PNLIPRP1, CPT1A, MTTP, CPT1B, LIPC, CES1, APOA4, LIPG, PLB1, LPL, APOB, PNLIP, APOC3, MOGAT2, DGAT2, CD36, LIPF, P4HB, APOA1, MGLL, PNLIPRP2, SLC27A1, LIPA,
APOA5, CPT2, PNPLA4, DGAT1, MOGAT1, MOGAT3, APOE, CEL, LIPE
